Organism: Mus musculus
Source: MSigDB 2026.2.Mm, GO biological process

Members (653):
4930438A08Rik, Abcc1, Abl1, Abl2, Actb, Actl6a, Actl6b, Ada, Adam17, Adam8, Adk, Adora2a, Adrm1, Ager, Aif1, Aire, Alkbh5, Ambra1, Anxa1, Ap3b1, Ap3d1, Apbb1ip, Apc, Arg1, Arg2,
Arid1a, Arid2, Armc5, Ascl2, Atf2, Atg5, Atp7a, Azi2, B2m, Bad, Bag6, Batf, Bax, Bcl10, Bcl11a, Bcl11b, Bcl2, Bcl2a1d, Bcl3, Bcl6, Blm, Bmi1, Bmp4, Braf, Brd2,
Brd4, Brd7, Btla, Btn2a2, Btnl1, Btnl2, Btnl6, Card11, Carmil2, Casp3, Cav1, Cbfb, Cbl, Cblb, Ccdc88b, Ccl19, Ccl2, Ccl21a, Ccl21b, Ccl5, Ccnd3, Ccr2, Ccr6, Ccr7, Ccr9,
Cd151, Cd160, Cd1d1, Cd209a, Cd209c, Cd209e, Cd244a, Cd24a, Cd27, Cd274, Cd276, Cd28, Cd300a, Cd38, Cd3d, Cd3e, Cd3g, Cd4, Cd40lg, Cd44, Cd46, Cd47, Cd48, Cd5, Cd55,
Cd55b, Cd59a, Cd59b, Cd6, Cd69, Cd70, Cd74, Cd80, Cd81, Cd83, Cd84, Cd86, Cd8a, Cdh26, Cdk6, Cdkn2a, Cdr2, Ceacam1, Ceacam15, Ceacam23, Ceacam3, Ceacam5, Cebpb, Cgas, Chd7,
Chrna7, Clec2d, Clec2e, Clec2f, Clec2g, Clec2h, Clec2i, Clec4a1, Clec4a2, Clec4a3, Clec4a4, Clec4d, Clec4e, Clec4f, Clec4g, Clptm1, Coro1a, Cracr2a, Crip3, Crtam, Csk, Ctla2a, Ctla4, Ctnnb1, Ctps1,
Ctsg, Ctsl, Cul4a, Cxadr, Cxcl12, Cxcr4, Cyld, Cyp26b1, Cyrib, Dapl1, Dcaf12, Ddost, Dhps, Dicer1, Dlg1, Dlg5, Dll4, Dnaja3, Dock2, Dock8, Dpp4, Drosha, Dtx1, Dusp10, Dusp22,
Dusp3, Duxbl1, Ebi3, Efnb1, Efnb2, Efnb3, Egr1, Egr3, Eif2ak4, Elf4, Enpp1, Entpd7, Eomes, Ep300, Ephb4, Ephb6, Epo, Erbb2, F2rl1, Fadd, Fanca, Fancd2, Fas, Fbxo38, Fcer1g,
Fcho1, Fgl1, Fgl2, Fkbp1a, Fkbp1b, Flot2, Flt3, Fosl2, Foxj1, Foxn1, Foxo3, Foxp1, Foxp3, Fut7, Fyn, Fzd5, Fzd7, Fzd8, Gadd45g, Gata3, Gba1, Gimap1, Gimap3, Gimap5, Gja1,
Gli3, Glmn, Gm13271, Gm13275, Gm13276, Gm13283, Gnrh1, Gpam, Gpnmb, Gpr18, Gpr183, Gpr65, Gpr89, Grb2, Gsn, H2-Aa, H2-Ab1, H2-DMa, H2-DMb1, H2-DMb2, H2-Ea, H2-Eb1, H2-M3, H2-Oa, H2-Ob,
Havcr2, Hes1, Hfe, Hlx, Hmga1, Hmgb1, Hs1bp3, Hsh2d, Hsp90aa1, Hspb1, Hspd1, Hsph1, Icam1, Icos, Icosl, Ido1, Ifitm2, Ifitm3, Ifna1, Ifna11, Ifna12, Ifna13, Ifna14, Ifna15, Ifna16,
Ifna2, Ifna4, Ifna5, Ifna6, Ifna7, Ifna9, Ifnab, Ifnar1, Ifnb1, Ifne, Ifng, Ifnk, Igf1, Igf2, Igfbp2, Igtp, Ihh, Ikzf1, Ikzf3, Il10, Il12a, Il12b, Il12rb1, Il12rb2, Il15,
Il18, Il18r1, Il1a, Il1b, Il1rl2, Il2, Il20rb, Il21, Il23a, Il23r, Il27, Il2ra, Il2rg, Il36b, Il4, Il4i1, Il4ra, Il6, Il6ra, Il6st, Il7, Il7r, Ildr2, Ins1, Ins2,
Irf1, Irf4, Irgm1, Itch, Itgad, Itgal, Itgam, Itgav, Itgb2, Itk, Itpkb, Itpripl1, Jag2, Jak2, Jak3, Jaml, Jmjd6, Kat2a, Kat5, Kat7, Kcnk18, Kctd9, Kdelr1, Kit, Klhl22,
Klhl25, Kmt2a, Lag3, Lao1, Laptm5, Lat, Lax1, Lck, Lcp1, Lef1, Lep, Lepr, Lfng, Lgals1, Lgals3, Lgals8, Lgals9, Lig4, Lilrb4a, Lipa, Lmbr1l, Lmo1, Loxl3, Lrrc32, Ly9,
Mad1l1, Mafb, Malt1, Mapk3, Mapk8ip1, Marchf7, Mdk, Men1, Mettl3, Mink1, Mir301, Mir326, Mpzl2, Mr1, Msn, Mtor, Muc19, Myb, Myc, Myh9, Ncaph2, Nck1, Nck2, Nckap1l, Ncor1,
Ncstn, Ndfip1, Nedd4, Nfatc3, Nfkbid, Nfkbiz, Nhej1, Nkap, Nkg7, Nkx2-3, Nlrc3, Nlrp3, Noc4l, Nr5a2, Nrarp, Opa1, Otud5, P2rx7, Pag1, Patz1, Pawr, Pax1, Pbrm1, Pck1, Pdcd1,
Pdcd1lg2, Pdcd5, Pde5a, Pdp2, Pecam1, Peli1, Pf4, Phf10, Pik3r1, Pik3r6, Pknox1, Pla2g2d, Pla2g2f, Pla2g5, Plxna1, Pnp, Ppp3ca, Ppp3cb, Prdm1, Prdm16, Prdx2, Prelid1, Prex1, Prkaa1, Prkar1a,
Prkcq, Prkcz, Prkdc, Prnp, Prr7, Psap, Psen1, Psen2, Psmb10, Psmb11, Ptcra, Ptger4, Ptpn11, Ptpn2, Ptpn22, Ptpn6, Ptprc, Pycard, Rab27a, Rab29, Rabl3, Rac2, Rag1, Rag2, Rara,
Rasal3, Rasgrp1, Rbx1, Rc3h1, Rc3h2, Relb, Rhoa, Rhoh, Ripk2, Ripk3, Ripor2, Rora, Rorc, Rpl22, Rps3, Rps6, Rsad2, Runx1, Runx2, Runx3, Sart1, Sash3, Satb1, Scart1, Scart2,
Scgb1a1, Scrib, Sdc4, Selenok, Sema4a, Sema6d, Sftpd, Sh2b3, Sh2d2a, Sh3rf1, Shb, Shh, Sirpa, Sirpb1a, Sirpb1b, Sit1, Skint1, Skint2, Skint3, Skint5, Skint6, Skint7, Skint8, Sla2, Slamf1,
Slamf6, Slamf7, Slamf9, Slc11a1, Slc46a2, Slc4a1, Slc4a2, Slc7a1, Slfn1, Slfn2, Smad3, Smad7, Smarca2, Smarca4, Smarcb1, Smarcc1, Smarcc2, Smarcd1, Smarcd2, Smarcd3, Smarce1, Snap23, Socs1, Socs5, Socs6,
Sos1, Sos2, Sox12, Sox13, Sox4, Sp3, Spi1, Spn, Spta1, Srf, Stat3, Stat4, Stat5a, Stat5b, Stat6, Stk11, Stoml2, Stx11, Stxbp2, Syk, Tarm1, Tbk1, Tbx21, Tcf3, Tcf7,
Tcirg1, Tespa1, Tfrc, Tgfb1, Tgfbr2, Themis, Thy1, Tigit, Tlr4, Tmem131l, Tmem98, Tnfaip8l2, Tnfrsf13c, Tnfrsf14, Tnfrsf1b, Tnfrsf21, Tnfrsf4, Tnfsf11, Tnfsf13b, Tnfsf14, Tnfsf18, Tnfsf4, Tnfsf8, Tnfsf9, Tox,
Traf2, Traf3ip2, Traf6, Traj18, Trem2, Treml2, Trex1, Trp53, Tsc1, Twsg1, Txk, Tyk2, Tyrobp, Ufl1, Usp44, Usp5, Vamp8, Vav1, Vcam1, Vnn1, Vsig4, Vsir, Vtcn1, Was, Washc1,
Wdfy4, Wnt1, Wnt4, Wwp1, Xbp1, Xcl1, Xrcc4, Ywhag, Yy1, Zap70, Zbtb1, Zbtb32, Zbtb46, Zbtb7b, Zc3h12a, Zc3h12d, Zc3h8, Zeb1, Zfp131, Zfp35, Zfp36l1, Zfp36l2, Zfp608, Zfp609, Zfp683,
Zmiz1, Znhit1, Zp3

Set: GOBP_T_CELL_ACTIVATION
T cell activation
Exact source: GO:0042110
